neuropeptide receptor binding (GO:0071855)
Caenorhabditis elegans, WormEnrichr library GO Molecular Function AutoRIF Predicted zscore

Set type: genes predicted for the term from their co-expression with genes already linked to it

Genes (200):
tom-1, dop-1, ckr-2, trk-1, F32B5.7, nep-26, shw-1, ilcr-1, egl-2, gpa-7, prhg-1, kcnl-2, lec-3, cdka-1, cah-2, nlp-1, rab-3, camt-1, egl-47, sbt-1, lge-1, apt-9, unc-77, madd-4, gar-1,
kin-1, dmsr-1, W05H12.1, nep-11, srsy-2, npr-2, cab-1, abts-3, cmk-1, pll-1, npr-27, lgc-57, kcnl-3, kvs-3, rimb-1, kcnl-1, kcc-2, amt-3, snt-4, lev-10, lite-1, ubc-17, syd-1, unc-58, unc-79,
nlp-99, gar-2, tpa-1, sipa-1, glc-3, unc-104, zig-5, unc-25, gpa-3, ida-1, F19C6.3, nep-21, shk-1, pdfr-1, unc-43, unc-41, aat-5, jnk-1, cah-6, gpcp-1, lgc-58, F20D6.8, dop-5, cha-1, pghm-1,
snn-1, arrd-17, arrd-6, rgs-6, twk-17, pde-3, sue-1, unc-1, VM106R.1, nssp-80, K05F1.6, nlp-13, nca-2, tyra-3, flp-1, F10E7.9, clh-2, npr-29, tbc-8, seb-3, C03H5.6, rbf-1, mec-1, Y54G2A.26, gbb-2,
frm-8, tbc-16, sol-1, cpna-5, unc-14, glb-25, aex-3, F54G2.1, rga-6, nlp-14, tax-6, glb-23, K02F2.5, cho-1, cest-19, egl-21, unc-103, aexr-3, ccb-1, pde-1, frpr-18, unc-7, slo-2, ssr-2, ZK265.7,
mfsd-6, frpr-9, nrsn-1, dyn-1, sul-2, unc-9, T28D6.5, npr-16, cal-4, glr-5, F20A1.4, T12A7.2, C26D10.6, daf-5, lim-9, H10E21.5, snt-3, dmsr-8, scd-2, jip-1, pdf-1, nrx-1, shl-1, unc-10, nlp-8,
npr-7, unc-13, dop-2, flp-7, tag-180, flp-9, dgk-5, exp-2, npr-18, olrn-1, clip-1, ncx-4, nssp-70, dop-3, pde-4, glb-24, plc-1, H01G02.3, mgl-3, F28E10.1, nlp-18, ptl-1, daf-37, arcp-1, acy-2,
pitp-1, unc-80, unc-2, K09E4.4, ZC581.9, trp-2, unc-36, rpy-1, npr-3, xbx-5, F21D12.3, DH11.5, ckr-1, lgc-56, drn-1, F54C9.7, gbb-1, marc-5, T07F12.4, mpz-1, eat-4, dgk-1, qui-1, lgc-39, unc-18
